Organism: Homo sapiens
Source: Alliance of Genome Resources disease annotations
Evidence codes: IAGP association of genotype and phenotype

Associated genes (1):
- POLR1B (RNA polymerase I subunit B): implicated, IAGP

Disease: Treacher Collins syndrome 4
A Treacher Collins syndrome that is characterized by craniofacial dysmorphisms including downslanting palpebral fissures, malar and mandibular hypoplasia, and microtia and that has material basis in heterozygous mutation in the POLR1B gene on chromosome 2q14.
Identifier: DOID:0080792
Synonyms: POLR1B-RELATED CONDITION; TCS4
Parent terms: is a Treacher Collins syndrome
